abnormal excitatory postsynaptic potential
Rattus norvegicus, Rat Genome Database, Mammalian Phenotype annotations

defect in the potential detected in postsynaptic cells when an excitatory impulse arrives at the synapse causing depolarization

Identifier: MP:0002912
Synonyms: abnormal EPSP; abnormal excitatory post-synaptic potential
Parent terms: is a abnormal CNS synaptic transmission

Genes whose perturbation gives this phenotype (1):
- Prkar1b (protein kinase cAMP-dependent type I regulatory subunit beta): PMID:33479380
